Organism: Rattus norvegicus
Source: Rat Genome Database, Mammalian Phenotype annotations

Genes whose perturbation gives this phenotype (1):
- C3 (complement C3): PMID:31196848

Phenotype: hemolysis
destruction of erythrocytes such that hemoglobin is released from the cells; may occur by many different causal agents such as antibodies, bacteria, chemicals, temperature, and changes in tonicity
Identifier: MP:0010163
Synonyms: erythrocytolysis; erythrolysis; haematolysis; haemolysis; hematolysis; increased haemolysis
Parent terms: is a abnormal erythrocyte physiology
